Gene list: BS-181
Species: Homo sapiens
Database: Harmonizome dataset LINCS KinomeScan Kinase Inhibitor Targets
Set type: small molecule
Association: kinase-small molecule associations by percent inhibition of kinase by small molecule
Measurement: chemical bioactivity

Genes (9):
CSNK1E, CDK7, CSNK1D, CSNK1A1L, CLK2, DYRK1B, HIPK4, CLK4, CLK1
